ZNF18 (zinc finger protein 18)
Homo sapiens, ChEA3 tissue library, heart

Content: genes co-expressed with the factor in samples of this tissue

Co-expressed genes (300):
ZFP69, ZNF222, COP1, WASHC3, INTS9, WDR25, IFT54, LRRC27, ALKBH3, RMC1, CCDC47, ZNF182, EAF2, PEX11G, NSMCE2, TSLIG2, ARPC4-TTLL3, C1orf54, ZFYVE21, HDAC8, SLC4A1AP, PRIMPOL, PSME1, HEXIM2, ZCWPW1,
ZNF223, ZNF622, PPP1R21, GET3, PSME3, FAM149A, KRABD1, PACRGL, CEP19, TSNAXIP1, ZHX1-C8orf76, RBM34, IFT74, ZNF846, CDKN2AIP, LRRC23, TDRD7, TTC13, PSAP, BECN1, SLC35G1, TFB2M, CCDC158, NSMAF, CFAP36,
ZNF670, IFT46, DCPS, TRAPPC13, INTS14, MCF2, SPIN2B, RTF2, NOP10, IL36R, PFN4, AC084219.2, TSKS, TTC21A, RAD51C, TRIM21, EBNA1BP2, PPP1R36, AIMP1, GDPD1, PSMB7, IMPACT, C10orf95, ZNF707, PIWIL4,
LYG1, PEX3, ZNF576, MTMR14, MBD2, ZNF34, BIVM-ERCC5, RP11-793H13.10, ZNF653, CTNNBL1, SLC25A3, PRPF4, INMT-MINDY4, ZNF696, PARN, ELP3, THYN1, RP11-343C2.11, CRYZ, MON1A, ACAD11, CD81, SHLD1, ZFP91-CNTF, MTHFSD,
MSL3, CATSPER3, LIPT2, INTS8, S100A6, CCDC62, AC002985.3, LHX9, ZMYND15, SLC9A5, UBE2M, KIF19, BTBD8, STK32C, RP11-1012A1.4, PMF1-BGLAP, ATP5MF-PTCD1, MLH1, S100A2, UBE2F, TXNRD3, ATOX1, RNF130, NPM2, DHDDS,
ACTR5, PRRG2, CSDE1, ABHD6, COG2, DZANK1, C8G, NMB, TRMT61B, TBC1D10C, SKAP1, NFKB1, CHURC1-FNTB, CRTAM, IFT27, PARP6, PARD6A, ZDHHC1, LRRC34, TTC12, DDX24, UFSP2, AC008074.1, IGLV8-61, CNTN2,
IGHV5-51, DNAJA2, TRIP4, MTM1, EHF, CEACAM21, ZNF461, GOSR2, MAT2B, FBF1, DDRGK1, SNAPC4, DNAAF11, PTPRA, RNF135, RP1-101G11.2, TMEM39B, UPF2, CCDC167, EIF1, MORN1, ZNF346, TSEN2P1, NOX3, RABGEF1,
RIOK2, NUDT6, GDAP1, AQP7P3, NUB1, FRRS1, ANKDD1A, CD247, COX7A1, AURKC, NEK11, NUP88, ZNF2, HCST, ATG16L1, ZNF143, VILL, HDDC2, ALKBH8, GLMN, AGMO, AZIN2, MAGOH, OPTN, MRPS15,
STX4, COX7A2, ENOX1, VWA3A, LRP5L, MBIP, RMDN3, TANK, CAPN14, CA9, ZNF45, DCAF6, GLT1D1, CFAP161, TRIT1, DNAJC24, KAT5, INO80B, CD3E, VASP, FSAF1, CES1P1, EFHB, PAK1IP1, ELL3,
UTP15, CHURC1, NAA80, PPM1M, ZIM2, RNASEH2B, FCRL1, THOC5, RABEP1, CDK5RAP1, WDR49, TMEM234, PSEN2, SUPV3L1, TREM2, HSD17B12, RRP36, ASIC4, DTX2P1, SAAL1, FAM81B, ANGPTL5, MRPS22, ADAMTS7P1, TMEM63C,
THUMPD2, PLRG1, UBE3C, TIMM10B, FAH, CTSF, PNPLA4, THSD7B, TRNAU1AP, NHEJ1, RP5-874C20.8, FLT3LG, MTRR, EIF2D, KHK, TMEM217, ZFP1, DYRK4, ABCF2, ZNF879, GLRX3, HSPA4, VBP1, LY86, NRBP1,
MAP7D1, HBS1L, DPH5, MTIF3, PAK3, PTS, CTD-2027I19.2, CLNS1A, SPA17, ZBTB14, COPS2, KLHDC9, USP40, DHRS12, TOP6BL, DHX40, EIPR1, PLA2G12B, RP11-762I7.5, PLS1, NPY5R, EXOC3L4, TFPT, FAM13C, SIRAL1
